Disease: platelet-type bleeding disorder 18
Species: Mus musculus
Database: Alliance of Genome Resources disease annotations
Description: A blood platelet disease characterized by autosomal recessive inheritance of mucocutaneous bleeding, prolonged and severe epistaxis, hematomas and bleeding after tooth extraction that has material basis in homozygous mutation in the RASGRP2 gene on chromosome 11q13.
Identifier: DOID:0111051
Synonyms: BDPLT18; bleeding disorder due to calcium- and DAG-regulated guanine exchange factor-1 deficiency; bleeding disorder due to CalDAG-GEFI deficiency; RASGRP2-related condition
Parent terms: is a autosomal recessive disease; is a blood platelet disease; is a Inherited Blood Coagulation Disease; is a Hemorrhage
Evidence codes: IEA electronic annotation

Associated genes (1):
- Rasgrp2 (RAS, guanyl releasing protein 2): implicated via orthology, IEA based on RASGRP2 (Hsa)
